Organism: Homo sapiens
Source: Rat Genome Database disease ontology annotations
Evidence codes: ISO sequence orthology

Genes annotated directly (6):
- AQP5 (aquaporin 5): treatment, ISO PMID:38453769
- F3 (coagulation factor III, tissue factor): treatment, ISO PMID:26370456
- IL6 (interleukin 6): treatment, ISO PMID:38453769
- MAP2K1 (mitogen-activated protein kinase kinase 1): treatment, ISO PMID:38453769
- PDE4D (phosphodiesterase 4D): treatment, ISO PMID:38453769
- TNF (tumor necrosis factor): treatment, ISO PMID:38453769

Disease: Ovary Reperfusion Injury
Adverse functional, metabolic, or structural changes in ischemic tissues resulting from the restoration of blood flow to the ovaries, including swelling; hemorrhage; necrosis; and damage from free radicals.
Identifier: DOID:9005149
Synonyms: ovarian ischemia/reperfusion injury; ovarian reperfusion injury; ovary ischemia/reperfusion injury
Parent terms: is a ovarian disease; is a Reperfusion Injury
